Organism: Homo sapiens
Source: Probes & Drugs

Targets (16):
- ALK (ALK receptor tyrosine kinase): biochemical pActivity 6.28
- AURKA (aurora kinase A): biochemical pActivity 7.58
- AURKB (aurora kinase B): biochemical pActivity 7.0
- AXL (AXL receptor tyrosine kinase): inhibitor; biochemical pActivity 7.85; cellular pActivity 8.0; drug target
- DDR1 (discoidin domain receptor tyrosine kinase 1): biochemical pActivity 7.7
- EGFR (epidermal growth factor receptor): biochemical pActivity 5.41
- FLT3 (fms related receptor tyrosine kinase 3): biochemical pActivity 8.7
- KDR (kinase insert domain receptor): biochemical pActivity 8.1
- KIT (KIT proto-oncogene, receptor tyrosine kinase): biochemical pActivity 6.0
- MERTK (MER proto-oncogene, tyrosine kinase): biochemical pActivity 7.01; cellular pActivity 6.1
- MET (MET proto-oncogene, receptor tyrosine kinase): biochemical pActivity 5.47
- PDGFRA (platelet derived growth factor receptor alpha): biochemical pActivity 7.7
- RET (ret proto-oncogene): biochemical pActivity 8.52
- S: inhibitor
- SRC (SRC proto-oncogene, non-receptor tyrosine kinase): biochemical pActivity 7.43
- TYRO3 (TYRO3 protein tyrosine kinase): biochemical pActivity 7.77

Compound: Bemcentinib
